# inositol phosphoceramide synthase regulator activity

Organism: Schizosaccharomyces pombe
Source: Gene Ontology annotations
Aspect: molecular function
Evidence codes: IBA biological aspect of ancestor; IEA electronic annotation

Binds to and modulates the activity of inositol phosphoceramide synthase.

Genes annotated directly (1):
- kei1 (inositol phoshorylceramide synthase regulatory subunit Kei1): enables, IEA; IBA

Identifier: GO:0070917
Synonyms: IPC synthase regulator activity
Parent terms: is a enzyme regulator activity
